Organism: Homo sapiens
Source: Harmonizome dataset GO Molecular Function Annotations 2015
Set type: molecular function

Genes (210):
BRCA1 UBE2O UBE2G1 SNX9 SUMO2 POU5F1 DTX1 AKTIP RAD18 UBOX5 JKAMP MUL1 FAF2 UBXN1 PINK1 CUL5 TXNIP RELA SMAD7 RIPK1 CLU PRKACA TRAF2 STING1 UBE2K
XRCC5 TF UBE2L3 LTBR PACRG SNCAIP HDAC6 GSK3B DNM1L TUBA1B PPARGC1A DLG3 ARRB2 NLK NFKBIA KCNH2 OTUB1 UBE2V2 AXIN2 UBXN7 FZD8 SCAMP3 RB1 UBE2NL UBE2C
CDKN1A ARRB1 DNAJA1 ELOB TRIB2 CACUL1 AICDA TMBIM6 LYN TRAF6 CUL2 MID1 CCT2 FBXW7 FZD4 RNF20 FZD6 USP7 IKBKG CXCR4 BLZF1 UBE2M PML HSPA8 HSPA5
PA2G4 FANCL HERC2 CHEK2 TRIM37 TANK TRAF5 ATXN3 UBE2G2 TRIM28 RNF34 ARIH1 POLR2A TRIOBP UBE2T EIF4E2 UBE2N CASP8 PRKACB SPOP CUL4B SPART SMAD6 UBE2Z SKI
NKD2 UBE2I CUL1 RPA2 AXIN1 ZNF746 MAGEC2 TUBB ZNF675 GLMN UBE2U TRIB3 MYOD1 KDM4A NAE1 WASHC1 CUL3 SMAD2 DAXX FZD5 UBE2F TRAF1 MC4R PIAS2 UBE2S
HIF1A SMAD5 AMBRA1 CALR SLC67A1 RNF40 FAF1 MFN2 UBE2J2 CASC3 GPR37 UBE2R2 UBE2W PRKN TRAF4 TSG101 RNF8 TRIB1 ACTG1 PRKAR2A PRKAR1A TCP1 UBE2A CCDC50 CUL7
MDM2 ANAPC2 HM13 BID FOXO1 UBE2H MC1R PRR5L AURKA HSPA9 TOLLIP NGFR PER1 EGFR TRAF3 RALA RBX1 FHIT CASP10 PRKAR2B CUL9 SUMO1 PER3 SCN5A ATXN3L
RNF31 UBE2J1 RALB EGR2 STUB1 RFFL ATP6V0C BCL2 BAG5 BCL10 PAX6 CUL4A DIO2 TNFRSF14 USP2 PIAS1 ACVR1B USP13 TNFRSF1B ASB4 MOAP1 NEDD8 UBE2B HSPD1 CDC34
CD40 PCBP2 GRIK2 BAG6 SMAD3 STX8 PIAS4 WFS1 ABI2 TP53

Gene list: ubiquitin protein ligase binding
Interacting selectively and non-covalently with a ubiquitin protein ligase enzyme, any of the E3 proteins. (Gene Ontology, GO_0031625)
Link: http://amigo.geneontology.org/amigo/term/GO:0031625
